Organism: Rattus norvegicus
Source: miEAA, miRWalk GO mature

microRNAs (6):
- rno-miR-494-3p
- rno-miR-30b-5p
- rno-miR-30e-5p
- rno-miR-30d-5p
- rno-miR-30c-5p
- rno-miR-30a-5p

microRNA set: GO2000279 negative regulation of dna biosynthetic process
